GO term: promoter-specific chromatin binding
Species: Candida albicans SC5314
Database: Gene Ontology annotations
Description: Binding to a section of chromatin that is associated with gene promoter sequences of DNA.
Identifier: GO:1990841
Parent terms: is a chromatin binding
Aspect: molecular function
Evidence codes: IBA biological aspect of ancestor

Genes annotated directly (2):
- EAF3 (Eaf3p): enables, IBA
- TAF10: enables, IBA
